# corticotropin

Organism: Homo sapiens
Source: Probes & Drugs

Targets (4):
- MC5R (melanocortin 5 receptor): agonist; biochemical pActivity 5.0
- MC1R (melanocortin 1 receptor): agonist; biochemical pActivity 8.6
- MC4R (melanocortin 4 receptor): agonist; biochemical pActivity 6.16
- MC3R (melanocortin 3 receptor): agonist; biochemical pActivity 7.06
